# LINC01975

Organism: Homo sapiens
Source: Enrichr library lncHUB lncRNA Co-Expression
Set type: genes whose expression correlates most with the named gene across public RNA-seq samples
Resource: https://amp.pharm.mssm.edu/lnchub/

Genes (100):
SLC26A7, KLHL3, OGDH, SYNJ2BP, INSYN1, DGLUCY, CGNL1, SLC43A2, GPRC6A, LAMB4, KATNAL2, PLCG2, KRTAP5-8, MOB1B, GABARAPL1, GPAT3, PXK, ATP6V1G3, ODAD3, PLEKHB2, ACSS3, NNT, ATP6AP2, CA12, TANGO2,
THSD7A, TMEM61, OXCT1, RTP2, ATP6V1A, SCIN, TMEM38A, ATP6V1D, FOXI2, KIF13B, OGDHL, GALNT17, AMPD3, RAP1GAP, FOXI1, SLC16A7, SLC4A1, GNA11, GPD1L, NKX6-1, PPARGC1A, TRIM50, GCOM1, NR3C2, OR1L8,
MYZAP, MUC20, AP5M1, DEFB1, CLDN8, TBC1D1, ATP5F1A, PACRG, INPP5J, CLCNKB, KLK15, TMEM213, ARL6, PRKAG2, KCNQ1, BSND, LOC107983987, TBC1D14, RILP, SMIM5, CMTM4, ACAT1, ATP6V0A4, ERP27, CR1L,
TMEM129, NSUN7, AUH, TRMT9B, TMEM116, ATP6V0D2, HSD11B2, ESRRA, HEPACAM2, PVALB, DUSP15, PLA2G4F, GBA2, LRRC14B, STAP1, ATP6V1B1, SMIM34, DMRT2, ZDHHC23, CKMT2, TFCP2L1, AVPR1A, CLNK, ACO2, ILDR1
